Organism: Macaca mulatta
Source: Gene Ontology annotations
Aspect: molecular function
Evidence codes: IEA electronic annotation

Genes annotated directly (3):
- IP6K3 (inositol hexakisphosphate kinase 3): enables, IEA
- IP6K1 (inositol hexakisphosphate kinase 1): enables, IEA
- IP6K2 (inositol hexakisphosphate kinase 2): enables, IEA

GO term: inositol 5-diphosphate pentakisphosphate 5-kinase activity
Catalysis of the reaction: ATP + 5-diphospho-1D-myo-inositol pentakisphosphate = ADP + 5-triphospho-1D-myo-inositol pentakisphosphate.
Identifier: GO:0052836
Parent terms: is a phosphotransferase activity, alcohol group as acceptor; is a inositol phosphate kinase activity
